photoreceptor cell maintenance
Drosophila melanogaster, Gene Ontology annotations

Any process preventing the degeneration of the photoreceptor, a specialized cell type that is sensitive to light.

Identifier: GO:0045494
Parent terms: is a multicellular organismal process; part of retina homeostasis
Aspect: biological process
Evidence codes: IBA biological aspect of ancestor; IEA electronic annotation; IGI genetic interaction; IMP mutant phenotype; NAS non-traceable author statement; TAS traceable author statement

Genes annotated directly (17):
- AcCoAS (Acetyl Coenzyme A synthase): involved in, IGI with mir-210 PMID:32913227
- Arr1 (Arrestin 1): involved in, IMP PMID:16213818; IEA
- Arr2 (Arrestin 2): involved in, IMP PMID:16835270; IEA
- Atx-1 (Ataxin 1): involved in, IMP PMID:16122429
- CDase (Ceramidase): involved in, IMP PMID:18184565
- crb (crumbs): involved in, IMP PMID:12361571; IMP PMID:22105348
- Culd (CUB and LDLa domain): involved in, IMP PMID:26598556
- disco (disconnected): involved in, NAS PMID:12079765
- mir-210 (mir-210 stem loop): involved in, IMP PMID:30670478; IMP PMID:32913227
- ninaC (neither inactivation nor afterpotential C): involved in, IMP PMID:8335687
- Nmnat (Nicotinamide mononucleotide adenylyltransferase): involved in, IMP PMID:17132048
- norpA (no receptor potential A): involved in, IMP PMID:16835270
- Patj (patj): involved in, IMP PMID:16518799
- PIP82 (PIP82): involved in, IMP PMID:32579558
- rdgA (retinal degeneration A): involved in, TAS PMID:11707492
- tefu (telomere fusion): involved in, IMP PMID:18408079
- Ttd14 (TRPL translocation defect 14): involved in, IMP PMID:26509977; IBA
